GO term: Atg8-family conjugating enzyme activity
Species: Macaca mulatta
Database: Gene Ontology annotations
Description: Isoenergetic transfer of an Atg8 family modifier from one protein to a phosphatidylethanolamine or phosphatidylserine on a membrane, via the reaction X-Atg8 + Y = Y-Atg8 + X.
Identifier: GO:0141046
Synonyms: APG8 conjugating enzyme activity; Atg8-like conjugating activity
Parent terms: is a ubiquitin-like protein conjugating enzyme activity
Aspect: molecular function
Evidence codes: IBA biological aspect of ancestor; IEA electronic annotation

Genes annotated directly (1):
- ATG3 (autophagy related 3): enables, IBA; IEA
